# transport vesicle

Organism: Macaca mulatta
Source: Gene Ontology annotations
Aspect: cellular component
Evidence codes: IBA biological aspect of ancestor; IEA electronic annotation

Any of the vesicles of the constitutive secretory pathway, which carry cargo from the endoplasmic reticulum to the Golgi, between Golgi cisternae, from the Golgi to the ER (retrograde transport) or to destinations within or outside the cell.

Genes annotated directly (3):
- KCNQ1 (potassium voltage-gated channel subfamily Q member 1): is active in, IEA
- NRSN2 (neurensin 2): located in, IEA | is active in, IBA
- RAB11A (RAB11A, member RAS oncogene family): is active in, IBA

Genes annotated directly: located in, IEA (39):
AP1G2, APH1B, ATP13A2, AZIN2, BGN, BLOC1S3, BLOC1S5, CAV2, COPG1, COPG2, CPA3, CRISPLD2, ERG28, EXOC3L1, EXOC4, FGFR3, FGFRL1, GALNT15, IL33, LAPTM5, NMNAT2, NTS, OVGP1, PCSK1, PCSK2,
PER1, PLEKHF2, PTPRN2, RESP18, SSPN, SYT13, TMEM168, VAMP1, VAMP2, VAMP3, WFS1, YIPF2, YIPF3, ZNF346

Genes annotated directly: is active in, IBA | located in, IEA (6):
ANKRD27, AP1AR, BLOC1S6, CNST, NRSN1, TMEM187

Further genes annotated to more specific terms (277):
RAB11FIP5, MCTP1, A0A5F8A6E2, LOC694372, UBE3A, SEC23B, SLC30A3, AFTPH, SLC18B1, DPYSL3, STEAP2, ITPR2, PRRT2, LOC114677611, CLTCL1, SYNPR, SEC13, SYNGR3, KIF1A, GPR151, SYT3, SAR1A, RAB6A, DOC2A, LOC720309,
GABRA2, LOC107000847, COPS5, BIN1, ATP6V1B2, RASSF9, BDNF, VMA21, MAMU-A3, STX7, AMPH, RPH3A, SREBF1, SEC31A, MAMU-F, KLHL12, SYT9, RAB3C, SNTB2, SV2A, SLC35F1, VAMP7, SLC35G2, SPRED2, ATP6V1C1,
SCAMP1, SYTL2, SEC31B, AP1S1, TRAPPC4, SYNRG, SYT10, SLC17A6, MAMU-E, TMEM163, RAB12, RAB3A, MAMU-I, CDC50A, SLC32A1, PTPRS, RAB3D, SYT12, LOC714964, AP1S3, SEC23IP, SV2C, CA4, LOC106996081, RAB10,
MAMU-AG, RAB8B, NCSTN, DGKI, SREBF2, SEC24D, PARK7, SYNGR2, SEPTIN6, AP2M1, PPT1, GIPC1, TBC1D10B, SORT1, ATP6AP2, TMEM230, SYT11, IGF2R, LOC100426197, ZNRF1, RAB27A, USO1, TH, AP1M2, PRRT1,
CLTC, TMED9, SEC24A, UNC13C, SORL1, NTF4, BORCS5, ANP32E, AP1M1, SLC17A7, TPRG1L, SYT17, RAB3B, STX10, NTF3, TRIM9, ATP6V1G3, CLCN3, DNAJC5, IGF1, DNM1L, GRIN2A, ROGDI, LGI3, SLC2A4,
CIDEB, SEC16A, ATM, STX1B, A0A5F8AGU7, SNAP25, TAFA4, ATP7A, SYN3, ITPR1, AP1B1, SYTL3, RNF112, UNC13B, SLC35D3, CLN3, ATP2B1, ICA1, SEPTIN4, RAB13, LOC719702, DLG4, LOC720351, COPS4, SV2B,
RAC1, H9H2Y6, STX17, SEC23A, KIF1B, SYTL5, SEPTIN5, LOC722711, LOC723473, MAMU-A, SPG21, SEC22B, ECE2, PAM, SYPL1, DLG2, SEC24B, UNC13A, SLC17A5, MYH9, SYPL2, CLTA, SLC5A7, SEMA4C, NDEL1,
SNCA, SLC18A3, SLC30A8, ATP6V0A1, PEF1, CLTB, SYTL1, SYT5, STX6, RAB26, MT3, SCG3, DTNBP1, TMED7, PICK1, SVOP, CPLX3, SYT2, PHF24, SLC17A8, LOC715737, RABAC1, LOC720132, SYNGR4, LOC106995452,
GOSR2, SYT8, SLC6A17, AP1S2, CPE, SCAMP5, SLC18A1, TSPAN6, LOC106996676, SYT15, OTOF, AP1G1, SYN2, SYT6, RPH3AL, MME, NKD2, LOC703257, KIRREL3, RAB5A, LOC702851, TGOLN2, ATP6V1G2, ATP6V1F, SEC16B,
FURIN, SCGN, DMXL2, AP4B1, PTPRN, STX1A, SYN1, MCTP2, MAMU-B, AHRR, A0A5F7ZJN7, BCL2L1, LOC721575, RAB27B, PHAF1, CADM1, ATP6V1G1, A0A1D5QE29, SYT4, SLC9B2, CLRN1, VTI1B, SYNGR1, PDCD6, SNAPIN,
LAMP5, SAR1B, STON2, SLC18A2, SLC30A5, SYT7, SYP, SEC24C, VTI1A, CLBA1, EPHX4, ATP6V0C, UNC13D, ITPR3, MAMU-B18, SCAP, RAB8A, SYNDIG1, SNAP91, F7HKL3, TICAM2, CDK16, SYT1, A0A5F8AUC0, LRRK2,
MYH10, PICALM

Identifier: GO:0030133
Synonyms: constitutive secretory pathway transport vesicle
Parent terms: is a cytoplasmic vesicle; part of endomembrane system
Child terms with annotated genes: trans-Golgi network transport vesicle (33); transport vesicle membrane (197); exocytic vesicle (173)
